Relations of Homo sapiens RNF19A in MSigDB transcription factor motif sets, through Pathway Commons

RNF19A has its expression controlled by CEBPA; DDIT3; TAL1; TCF3; TCF4; TEAD1.